liver (part 1 of 5)
Danio rerio, Alliance of Genome Resources curated wild-type expression

Solid compound organ with three lobes that has many functions including bile production, blood detoxification, the production of critical plasma proteins and clotting factors, complement proteins  and the storage of many substances, such as lipids, amino acids, iron, and glycogen. Female fish produce vitellogenins in the liver.

Identifier: ZFA:0000123
Parent terms: is a anatomical entity; is a solid compound organ; part of liver and biliary system; part of digestive system
Child terms with annotated genes: hepatic portal vein (1); hepatic sinusoid (6); bile canaliculus (1); intrahepatic bile duct (9); hepatocyte (34)
Aspect: zebrafish anatomy

Genes expressed here (2294):
- ercc4: (Adult, RT-PCR) PMID:17662478
- cygb1: (Adult, RT-PCR) PMID:26721561; (Adult, RT-PCR) PMID:16799861; 1 more
- xbp1: (Larval:Day 5, RT-PCR) PMID:26912795; (Larval:Day 5, RT-PCR) PMID:21538441; 2 more
- bcl2l10: (Adult, RT-PCR) PMID:26227973
- ptmaa: (Adult, RT-PCR) PMID:16872691
- ifitm1: (Adult, RT-PCR) PMID:23349717; (Adult, RT-PCR) PMID:25613417
- shox: (Adult, RT-PCR) PMID:25483930
- fmnl2a (formin like 2a): (Hatching:Long-pec, RNA in situ) PMID:23072729
- amer3: (Adult, RT-PCR) PMID:31290212
- cdh1: (Adult, immunohistochemistry) PMID:16882884
- sb:cb597: (Pharyngula:High-pec, RNA in situ); (Hatching:Long-pec, RNA in situ)
- vtg5 (vitellogenin 5): (Adult, expression assay) PMID:29882000; (Adult, RT-PCR) PMID:22205629; 3 more
- tlr2: (Adult, RT-PCR) PMID:14687933; (Adult, RT-PCR) PMID:16777275
- slc2a1b: (Adult, RT-PCR) PMID:19458281
- tm9sf2: (Adult, RT-PCR) PMID:20820770
- crp6: (Adult, RT-PCR) PMID:28915434
- igf1rb: (Adult, RT-PCR) PMID:11956169; (Larval:Protruding-mouth, RNA in situ) PMID:24929032
- tktb: (Pharyngula:High-pec, RNA in situ); (Larval:Protruding-mouth, RNA in situ); 1 more
- smn1: (Larval:Day 4, RNA in situ) PMID:29872546
- pglyrp5: (Adult, northern) PMID:17892854; (Adult, RT-PCR) PMID:39888929; 1 more
- atp5f1a: (Adult, RT-PCR) PMID:31518507
- klf6a: (Larval:Day 4, RNA in situ) PMID:20430021; (Larval:Protruding-mouth, RNA in situ) PMID:20430021
- tbx20: (Hatching:Long-pec, RNA in situ) PMID:31828546
- ppiaa: (Adult, RT-PCR) PMID:21998168
- mstna: (Adult, RT-PCR) PMID:17289047
- entpd2a.2: (Adult, RT-PCR) PMID:19922813
- cel.1: (Adult, RT-PCR) PMID:33662568
- fth1a: (Larval:Day 4, RT-PCR) PMID:23697887; (Larval:Day 5, RT-PCR) PMID:23697887; 1 more
- nr1h4: (Hatching:Long-pec, RNA in situ); (Larval:Day 5, RNA in situ); 3 more
- atp5pd (ATP synthase peripheral stalk subunit d): (Pharyngula:High-pec, RNA in situ); (Hatching:Long-pec, RNA in situ); 1 more
- apoba: (Larval:Day 5, RNA in situ) PMID:34236046; (Larval:Days 7-13, RT-PCR) PMID:33513687; 2 more
- entpd2a.1: (Adult, RT-PCR) PMID:19922813
- rnpc3: (Larval:Day 5, RNA in situ) PMID:24516132; (Hatching:Long-pec, RNA in situ) PMID:24516132; 2 more
- scp2a: (Hatching:Long-pec, RNA in situ); (Pharyngula:High-pec, RNA in situ); 2 more
- asns: (Adult, RT-PCR) PMID:30615194; (Adult, RT-PCR) PMID:32710562
- mgst2: (Adult, RT-PCR) PMID:25461745
- cyp1d1: (Juvenile:Days 45-89, western) PMID:19103147; (Hatching:Long-pec, RNA in situ); 2 more
- tfe3a: (Larval:Protruding-mouth, RNA in situ) PMID:40577485; (Larval:Day 5, RNA in situ) PMID:40577485; 1 more
- cd83: (Adult, RT-PCR) PMID:24532580
- ca9: (Adult, RT-PCR) PMID:18945954
- aimp1a: (Hatching:Long-pec, RNA in situ) PMID:34872004; (Larval:Day 4, RNA in situ) PMID:34872004; 1 more
- ambp: (Pharyngula:Prim-25, RNA in situ); (Pharyngula:High-pec, RNA in situ); 7 more
- slc25a27: (Adult, RT-PCR) PMID:21464954
- cyp2aa4 (cytochrome P450, family 2, subfamily AA, polypeptide 4): (Adult, RT-PCR) PMID:23593122
- pcsk9: (Adult, RT-PCR) PMID:34174143; (Adult, RT-PCR) PMID:36306655; 3 more
- rpl18: (Larval:Protruding-mouth, RNA in situ) PMID:32075953
- lipea: (Adult, RT-PCR) PMID:34111526; (Adult, RT-PCR) PMID:34327622; 2 more
- plk3: (Adult, RNA in situ) PMID:27951453
- cdk1: (Adult, RT-PCR) PMID:39243300
- slc27a2b: (Pharyngula:High-pec, RNA in situ); (Hatching:Long-pec, RNA in situ); 1 more
- angptl6: (Adult, RT-PCR) PMID:15939380
- kctd10 (potassium channel tetramerization domain containing 10): (Adult, RT-PCR) PMID:24705121
- pklr: (Larval:Day 4, RNA in situ) PMID:16631158; (Larval:Day 5, RNA in situ) PMID:16631158; 7 more
- opn1lw1: (Adult, expression assay) PMID:26450929
- pdcd11: (Hatching:Long-pec, RNA in situ); (Pharyngula:High-pec, RNA in situ)
- map1lc3b: (Adult, immunohistochemistry) PMID:34111526; (Larval:Day 5, RT-PCR) PMID:29091294; 6 more
- klf8: (Larval:Protruding-mouth, RNA in situ) PMID:25528982
- snx25: (Larval:Protruding-mouth, RNA in situ) PMID:22213104
- ttpa: (Adult, western) PMID:23077608
- gpx1a: (Hatching:Long-pec, RNA in situ); (Adult, RT-PCR) PMID:37549740; 2 more
- mpeg1.1: (Adult, RT-PCR) PMID:41439955; (Adult, RT-PCR) PMID:33986646
- gper1: (Larval:Day 5, RNA in situ) PMID:30641053; (Larval:Day 4, RNA in situ) PMID:30641053
- traf6: (Adult, RT-PCR) PMID:15829296
- nop58: (Hatching:Long-pec, RNA in situ); (Pharyngula:High-pec, RNA in situ)
- pdgfba: (Larval:Day 5, RT-PCR) PMID:31016744; (Larval:Day 5, RT-PCR) PMID:23469178; 3 more
- ptgfr: (Adult, RT-PCR) PMID:22617193
- aqp12: (Larval:Day 4, RNA in situ) PMID:30951885; (Hatching:Long-pec, RNA in situ) PMID:30951885; 3 more
- terf2: (Adult, RT-PCR) PMID:28437249
- im:5816765: (Pharyngula:High-pec, RNA in situ); (Hatching:Long-pec, RNA in situ)
- mrpl24: (Larval:Day 6, RNA in situ) PMID:32344152
- ece2b: (Adult, RT-PCR) PMID:29042681
- ghrl: (Adult, RT-PCR) PMID:20138234; (Adult, RT-PCR) PMID:19027742; 2 more
- mb: (Hatching:Long-pec, RNA in situ) PMID:19378255; (Larval:Day 4, RNA in situ) PMID:19378255; 1 more
- mpx: (Adult, RT-PCR) PMID:41439955; (Adult, RT-PCR) PMID:16631158; 1 more
- bida: (Adult, RT-PCR) PMID:16888646
- rorca: (Hatching:Pec-fin, RNA in situ) PMID:17374568; (Larval:Day 4, RNA in situ) PMID:17374568; 2 more
- pa2g4a: (Pharyngula:High-pec, RNA in situ); (Hatching:Long-pec, RNA in situ)
- add3a: (Larval:Protruding-mouth, RNA in situ) PMID:41589307; (Larval:Protruding-mouth, RNA in situ) PMID:27526058; 1 more
- dgat1a: (Larval:Day 6, RNA in situ) PMID:39510175; (Larval:Days 7-13, RT-PCR) PMID:33513687; 1 more
- vcanb: (Adult, RT-PCR) PMID:16631158
- entpd1: (Adult, RT-PCR) PMID:19922813
- pglyrp6: (Adult, northern) PMID:17892854; (Adult, RT-PCR) PMID:39888929; 1 more
- eaf2: (Larval:Protruding-mouth, RNA in situ) PMID:19380582; (Larval:Day 4, RNA in situ) PMID:19380582
- adgrg7.2: (Adult, RT-PCR) PMID:25715737
- vtg6: (Adult, RT-PCR) PMID:22205629; (Adult, RT-PCR) PMID:24611554; 3 more
- c3a.5: (Adult, RT-PCR) PMID:24926798
- adgrf7: (Adult, RT-PCR) PMID:25715737
- cyp7a1 (cytochrome P450 family 7 subfamily A member 1): (Larval:Days 7-13, RT-PCR) PMID:34301599
- atp6ap1b: (Adult, RT-PCR) PMID:23375000
- adpgk: (Adult, RT-PCR) PMID:19087890
- pygl: (Adult, RT-PCR) PMID:38803914; (Adult, RT-PCR) PMID:20138234
- rrm2: (Adult, RT-PCR) PMID:21887375
- tmprss4a: (Adult, RT-PCR) PMID:21657981
- itgb1b.2: (Adult, RT-PCR) PMID:16787535
- akt2l: (Hatching:Long-pec, RNA in situ); (Pharyngula:High-pec, RNA in situ)
- lats1: (Adult, RT-PCR) PMID:19842174
- ezrb: (Pharyngula:High-pec, RNA in situ); (Hatching:Long-pec, RNA in situ)
- atp2b4: (Adult, RT-PCR) PMID:17915033
- c8gl: (Larval:Day 5, RNA in situ) PMID:16631158; (Larval:Day 4, RNA in situ) PMID:16631158; 2 more
- f7i: (Larval:Day 4, RNA in situ) PMID:28982700
- oxtrb: (Adult, RT-PCR) PMID:21104292
- mettl3: (Adult, RT-PCR) PMID:29196300
- rxrba (retinoid x receptor, beta a): (Adult, RT-PCR) PMID:18158153
- uqcrc2b: (Larval:Day 5, RNA in situ)
- smyd3: (Adult, RT-PCR) PMID:21887258
- tshz2: (Pharyngula:Prim-25, RNA in situ) PMID:20108322
- rpl11 (ribosomal protein L11): (Hatching:Long-pec, RNA in situ) PMID:23697888
- cyp3c1: (Adult, RT-PCR) PMID:15914091; (Adult, RT-PCR) PMID:16414346; 1 more
- f7: (Pharyngula:High-pec, RNA in situ); (Larval:Day 5, RNA in situ); 1 more
- gnav1: (Adult, RT-PCR) PMID:19164534
- folr: (Juvenile:Days 30-44, RT-PCR) PMID:38324257; (Adult, RT-PCR) PMID:38324257
- ccr9a: (Adult, RT-PCR) PMID:19022503
- lpla: (Hatching:Long-pec, RNA in situ); (Hatching:Long-pec, RNA in situ) PMID:26181105; 14 more
- pfas: (Adult, RT-PCR) PMID:25714999
- nupr1b: (Larval:Protruding-mouth, RNA in situ) PMID:16631158; (Larval:Day 5, RNA in situ) PMID:16631158; 3 more
- her15.1 (hairy and enhancer of split-related 15, tandem duplicate 1): (Larval:Day 4, RNA in situ) PMID:29266316
- npy4r: (Adult, RT-PCR) PMID:23508731
- sirt2: (Adult, RT-PCR) PMID:30208422
- dmrt1 (doublesex and mab-3 related transcription factor 1): (Adult, RT-PCR) PMID:15981199
- npy2r: (Adult, RT-PCR) PMID:23508731
- lhcgr: (Adult, RT-PCR) PMID:15728794
- pafah1b1b: (Adult, RT-PCR) PMID:19657569
- mtch2: (Hatching:Long-pec, RNA in situ) PMID:27468124; (Larval:Day 4, RNA in situ) PMID:27468124; 1 more
- becn1: (Adult, western) PMID:34111526; (Larval:Day 5, RT-PCR) PMID:31823348; 8 more
- rxraa: (Adult, RT-PCR) PMID:32064346
- mhc1ufa: (Adult, RT-PCR) PMID:22507197
- lss: (Adult, RT-PCR) PMID:24357328
- zgc:103559: (Larval:Day 5, RNA in situ)
- f9a: (Adult, RT-PCR) PMID:40127118
- fdps: (Larval:Day 5, RNA in situ)
- letm1: (Adult, RT-PCR) PMID:35697381
- eif2ak3: (Larval:Days 14-20, RT-PCR) PMID:26583037
- ccr6a: (Adult, RT-PCR) PMID:19022503
- ugt5b4: (Adult, RT-PCR) PMID:24728488
- f2: (Larval:Day 5, RNA in situ) PMID:16631158; (Larval:Day 5, RNA in situ); 7 more
- ism1: (Adult, RT-PCR) PMID:34302859
- her1: (Adult, RT-PCR) PMID:22808219
- ces2a: (Adult, RT-PCR) PMID:22205629; (Larval:Day 5, RNA in situ); 1 more
- lars1b: (Pharyngula:Prim-15, RNA in situ); (Pharyngula:Prim-25, RNA in situ); 4 more
- ugt5a1 (UDP glucuronosyltransferase 5 family, polypeptide A1): (Adult, RT-PCR) PMID:24728488
- cpt1b: (Adult, RT-PCR) PMID:30615194; (Adult, RT-PCR) PMID:32720689; 4 more
- canx (calnexin): (Adult, RT-PCR) PMID:23873374
- tap2a: (Adult, RT-PCR) PMID:16799861
- hpse2: (Adult, RT-PCR) PMID:25923904; (Larval:Days 7-13, RT-PCR) PMID:23469178; 2 more
- rbp2a: (Adult, RT-PCR) PMID:22205629; (Adult, RT-PCR) PMID:15509725; 1 more
- hnrnpa0l: (Larval:Day 5, RNA in situ) PMID:16631158; (Larval:Protruding-mouth, RNA in situ) PMID:16631158; 1 more
- cldn15la: (Adult, RT-PCR) PMID:20553723
- ada2b: (Adult, RT-PCR) PMID:17950365
- entpd5a: (Adult, RT-PCR) PMID:19922813
- cbx6b: (Adult, RT-PCR) PMID:32230868
- jak2a: (Adult, RT-PCR) PMID:18955058
- arf6a: (Larval:Protruding-mouth, RNA in situ) PMID:26379158; (Larval:Day 4, RNA in situ) PMID:26379158
- fzd8a: (Hatching:Long-pec, RNA in situ) PMID:19595791
- fcer1g: (Adult, RT-PCR) PMID:17719728
- ywhaqb: (Hatching:Long-pec, RNA in situ) PMID:17127101; (Adult, RT-PCR) PMID:17492136
- mre11a: (Pharyngula:High-pec, RNA in situ); (Hatching:Long-pec, RNA in situ)
- e2f5: (Adult, RT-PCR) PMID:19578977
- vdra: (Larval:Day 4, RNA in situ) PMID:38944835; (Adult, RT-PCR) PMID:23029160; 1 more
- gja9b: (Adult, RT-PCR) PMID:18649188
- nav3: (Pharyngula:Prim-25, RNA in situ) PMID:21471154
- retsat.2: (Larval:Protruding-mouth, RNA in situ) PMID:17253779
- adipoqb: (Adult, RT-PCR) PMID:18489000
- rrp36: (Pharyngula:High-pec, RNA in situ); (Pharyngula:Prim-15, RNA in situ); 2 more
- idh1: (Adult, RT-PCR) PMID:24588364; (Larval:Day 5, RNA in situ)
- leg1.1: (Larval:Day 4, RNA in situ) PMID:25000307; (Larval:Day 5, RNA in situ) PMID:25000307; 5 more
- si:dkey-30c15.17: (Adult, RT-PCR) PMID:33662568
- s100s: (Adult, RT-PCR) PMID:18275604
- slc22a7b.1: (Adult, RT-PCR) PMID:27519738
- wdr36: (Adult, RT-PCR) PMID:18469340
- iqsec1b (IQ motif and Sec7 domain ArfGEF 1b): (Larval:Day 4, RT-PCR) PMID:26379158
- mia2: (Pharyngula:High-pec, RNA in situ); (Hatching:Long-pec, RNA in situ)
- mlnr: (Adult, RT-PCR) PMID:28242309; (Adult, RT-PCR) PMID:23500008
- nhp2: (Pharyngula:High-pec, RNA in situ); (Hatching:Long-pec, RNA in situ)
- cxcl8a (C-X-C motif chemokine ligand 8a): (Adult, RT-PCR) PMID:41439955; (Adult, RT-PCR) PMID:19941893; 1 more
- gja9a (gap junction protein alpha 9a): (Adult, RT-PCR) PMID:18649188
- gapdh: (Adult, RT-PCR) PMID:39621022; (Adult, RT-PCR) PMID:16210364; 1 more
- higd1a: (Adult, RT-PCR) PMID:26227973
- mrpl12: (Pharyngula:Prim-25, RNA in situ); (Pharyngula:High-pec, RNA in situ); 2 more
- ptp4a3a: (Larval:Day 4, RNA in situ) PMID:26846972
- ccr11.3: (Adult, RT-PCR) PMID:19022503
- smim20: (Adult, RT-PCR) PMID:32208925
- st8sia4: (Adult, RT-PCR) PMID:30405127
- tet1: (Adult, RT-PCR) PMID:24396069
- tm4sf4: (Hatching:Long-pec, RNA in situ) PMID:21750032
- c8g: (Larval:Day 5, RT-PCR) PMID:23697887; (Larval:Protruding-mouth, RT-PCR) PMID:23697887; 1 more
- nitr9: (Adult, RT-PCR) PMID:20012603
- im:7159451: (Pharyngula:High-pec, RNA in situ); (Hatching:Long-pec, RNA in situ)
- ftr58: (Adult, RT-PCR) PMID:30989427
- cox6b2: (Adult, RT-PCR) PMID:20233836
- nipsnap1: (Larval:Protruding-mouth, RNA in situ) PMID:30982665; (Larval:Day 4, RNA in situ) PMID:30982665; 2 more
- mhc1zja: (Adult, RT-PCR) PMID:24287892
- rbp7b: (Adult, RT-PCR) PMID:20398800
- ugt1a4: (Adult, RT-PCR) PMID:24728488
- selenop2: (Larval:Day 4, RNA in situ) PMID:28982700; (Hatching:Long-pec, RNA in situ) PMID:18394596; 7 more
- dnm1a: (Adult, RT-PCR) PMID:37031448
- cep55l: (Adult, RT-PCR) PMID:39621022
- gstt1b: (Adult, RT-PCR) PMID:25461745
- hmgb1b: (Adult, RT-PCR) PMID:26227973
- yif1a: (Hatching:Long-pec, RNA in situ); (Pharyngula:High-pec, RNA in situ)
- pld1a: (Larval:Day 4, RNA in situ) PMID:19389349; (Larval:Protruding-mouth, RNA in situ) PMID:19389349
- vtg1: (Adult, northern) PMID:15979250; (Adult, northern) PMID:12354659; 14 more
- angptl3 (angiopoietin like 3): (Hatching:Long-pec, RNA in situ) PMID:24685482; (Hatching:Long-pec, RNA in situ); 7 more
- mlycd: (Juvenile:Days 45-89, RT-PCR) PMID:37068693
- c3a.3: (Adult, RT-PCR) PMID:24926798
- grik2: (Adult, RT-PCR) PMID:36011351
- pgd: (Larval:Day 5, RNA in situ); (Hatching:Long-pec, RNA in situ); 1 more
- slco3a1a: (Adult, RT-PCR) PMID:19931635
- gatm: (Larval:Protruding-mouth, RNA in situ) PMID:16631158; (Adult, RT-PCR) PMID:16631158; 5 more
- adamts16: (Adult, RT-PCR) PMID:25879701
- ivns1abpa: (Pharyngula:Prim-15, RNA in situ); (Hatching:Long-pec, RNA in situ); 2 more
- eaf1: (Larval:Protruding-mouth, RNA in situ) PMID:19380582; (Larval:Day 4, RNA in situ) PMID:19380582
- fto: (Adult, RT-PCR) PMID:39414090; (Adult, western) PMID:39414090
- lgr4: (Larval:Protruding-mouth, RNA in situ) PMID:21570488
- ccnh: (Larval:Day 5, RNA in situ) PMID:17287831; (Adult, RT-PCR) PMID:17287831
- slc16a6a: (Larval:Day 5, RNA in situ) PMID:22302940; (Adult, western) PMID:22302940
- cyb5a: (Larval:Day 5, RNA in situ)
- mkrn1: (Adult, RT-PCR) PMID:21172006
- nlrp1: (Adult, RT-PCR) PMID:30150286
- kcnh2b: (Adult, RT-PCR) PMID:20438705
- sar1b: (Larval:Day 4, RNA in situ) PMID:25559265
- adgrg12: (Adult, RT-PCR) PMID:25715737
- cdk7: (Larval:Day 5, RNA in situ) PMID:17287831; (Adult, RT-PCR) PMID:17287831
- hrh1: (Adult, RT-PCR) PMID:17266939
- mrpl4: (Larval:Day 5, RNA in situ) PMID:37009823
- nol9: (Larval:Day 5, RNA in situ) PMID:26624285
- dnm2a: (Adult, RT-PCR) PMID:23418470
- spi1b: (Hatching:Long-pec, RNA in situ); (Adult, RT-PCR) PMID:39939668; 1 more
- hk2: (Adult, RT-PCR) PMID:19087890
- si:ch211-127l15.7: (Adult, RNA in situ) PMID:27951453
- mov10a (Mov10 RNA helicase a): (Adult, RT-PCR) PMID:35886872
- ddit3: (Larval:Days 14-20, RT-PCR) PMID:26583037; (Larval:Day 5, RNA in situ) PMID:22609279; 7 more
- arl4ab: (Pharyngula:High-pec, RNA in situ); (Hatching:Long-pec, RNA in situ); 2 more
- hmox2a: (Adult, RT-PCR) PMID:27671773
- saal1: (Larval:Day 4, RT-PCR) PMID:23697887; (Larval:Day 5, RT-PCR) PMID:23697887; 1 more
- kitlga: (Adult, RT-PCR) PMID:20200213
- col27a1a: (Pharyngula:High-pec, RNA in situ); (Hatching:Long-pec, RNA in situ)
- abcc12: (Adult, RT-PCR) PMID:33771553; (Larval:Day 5, RNA in situ) PMID:33771553
- acad11: (Pharyngula:High-pec, RNA in situ); (Hatching:Long-pec, RNA in situ); 1 more
- st6galnac1.1 (ST6 (alpha-N-acetyl-neuraminyl-2,3-beta-galactosyl-1,3)-N-acetylgalactosaminide alpha-2,6-sialyltransferase 1, tandem duplicate 1): (Adult, RT-PCR) PMID:30405127
- ppargc1a: (Pharyngula:Prim-15, RNA in situ); (Pharyngula:Prim-25, RNA in situ); 4 more
- apoea: (Adult, RT-PCR) PMID:33986646
- sb:cb533: (Hatching:Long-pec, RNA in situ); (Pharyngula:High-pec, RNA in situ)
- ihha: (Larval:Protruding-mouth, RNA in situ) PMID:21925490; (Larval:Day 4, RNA in situ) PMID:21925490; 1 more
- fhl1b: (Hatching:Long-pec, RNA in situ); (Pharyngula:Prim-15, RNA in situ) PMID:26845333; 2 more
- adgrg1: (Adult, RT-PCR) PMID:25715737
- enpp2l: (Adult, RT-PCR) PMID:30629186
- oxr1b: (Adult, RT-PCR) PMID:34111665
- gsto2 (glutathione S-transferase omega 2): (Adult, mass spec) PMID:29361160
- slc27a1b: (Juvenile:Days 45-89, RT-PCR) PMID:32325903
- cdab: (Larval:Day 5, RNA in situ)
- ptpn3: (Adult, RT-PCR) PMID:18955058
- hadh: (Adult, RT-PCR) PMID:32332781
- impdh2: (Adult, RT-PCR) PMID:25714999
- cd36: (Adult, western) PMID:26915754; (Larval:Days 7-13, RT-PCR) PMID:33513687
- diabloa: (Hatching:Long-pec, RNA in situ); (Pharyngula:High-pec, RNA in situ); 2 more
- defbl1: (Adult, RT-PCR) PMID:16540171
- suclg2: (Hatching:Long-pec, RNA in situ); (Pharyngula:Prim-25, RNA in situ); 3 more
- cyp4v2a: (Hatching:Long-pec, RNA in situ); (Pharyngula:High-pec, RNA in situ); 2 more
- trim3a: (Adult, RT-PCR) PMID:22300786
- derl1: (Adult, RT-PCR) PMID:25064675; (Larval:Day 5, RNA in situ) PMID:25064675
- kars1: (Larval:Protruding-mouth, RNA in situ) PMID:34172899
- apoa2 (apolipoprotein A-II): (Larval:Protruding-mouth, RNA in situ) PMID:16631158; (Larval:Day 4, RNA in situ) PMID:16631158; 2 more
- her8.2: (Adult, RT-PCR) PMID:22808219
- lipca: (Adult, RT-PCR) PMID:24905963; (Adult, RT-PCR) PMID:16631158; 4 more
- chrna5: (Adult, RT-PCR) PMID:16631158
- oclnb: (Adult, RT-PCR) PMID:20553723
- cyp2n13: (Larval:Day 5, RNA in situ)
- ap3m1: (Pharyngula:High-pec, RNA in situ); (Hatching:Long-pec, RNA in situ)
- fh: (Hatching:Long-pec, RNA in situ); (Pharyngula:High-pec, RNA in situ)
- farsb: (Pharyngula:High-pec, RNA in situ); (Hatching:Long-pec, RNA in situ)
- tnksb: (Adult, RT-PCR) PMID:26169937
- tlr8a (toll-like receptor 8a): (Adult, RT-PCR) PMID:14687933
- ptprfb: (Adult, RT-PCR) PMID:17937501
- rpia: (Hatching:Long-pec, RNA in situ); (Pharyngula:High-pec, RNA in situ)
- cxcr2: (Adult, RT-PCR) PMID:19941893
- uhrf1 (ubiquitin-like with PHD and ring finger domains 1): (Larval:Day 5, RNA in situ) PMID:17242348; (Larval:Day 4, RNA in situ) PMID:17242348; 2 more
- atg5: (Larval:Day 5, RT-PCR) PMID:29091294; (Adult, RT-PCR) PMID:34111526; 1 more
- il4r.1: (Adult, RT-PCR) PMID:22547699
- adgrl3.1: (Adult, RT-PCR) PMID:25715737
- cox8b: (Adult, RT-PCR) PMID:20233836
- cygb2: (Adult, RT-PCR) PMID:16199220; (Adult, RT-PCR) PMID:26721561
- prkci (protein kinase C, iota): (Larval:Protruding-mouth, RNA in situ) PMID:18951027
- hhex: (Pharyngula:Prim-25, RNA in situ) PMID:21064033; (Pharyngula:Prim-25, RNA in situ) PMID:21471154; 41 more
- aamp: (Hatching:Long-pec, RNA in situ); (Pharyngula:High-pec, RNA in situ)
- cd8a: (Adult, immunohistochemistry) PMID:31562209
- cd247l: (Adult, RT-PCR) PMID:17719728
- naprt: (Hatching:Long-pec, RNA in situ); (Pharyngula:High-pec, RNA in situ)
- atg4a: (Adult, RT-PCR) PMID:34111526
- ugt5a4 (UDP glucuronosyltransferase 5 family, polypeptide A4): (Adult, RT-PCR) PMID:24728488
- gamt: (Adult, RNA in situ) PMID:20409172; (Adult, immunohistochemistry) PMID:20409172; 2 more
- lipeb: (Adult, RT-PCR) PMID:34111526
- vangl2: (Larval:Protruding-mouth, RNA in situ) PMID:21215262
- pgr: (Adult, RT-PCR) PMID:19741208
- pafah1b1a: (Adult, RT-PCR) PMID:19657569
- preb (prolactin regulatory element binding): (Hatching:Long-pec, RNA in situ); (Pharyngula:High-pec, RNA in situ)
- cbln14: (Larval:Day 4, RNA in situ) PMID:28982700
- slc25a14: (Adult, RT-PCR) PMID:21464954
- st6galnac4: (Adult, RT-PCR) PMID:30405127
- tgfbi (transforming growth factor, beta-induced): (Adult, RT-PCR) PMID:16631158
- sox5: (Adult, RT-PCR) PMID:15981199
- hsd3b7: (Pharyngula:Prim-25, RNA in situ); (Hatching:Long-pec, RNA in situ); 3 more
- akap1b: (Hatching:Long-pec, RNA in situ); (Pharyngula:High-pec, RNA in situ)
- tomm40l: (Hatching:Long-pec, RNA in situ); (Pharyngula:High-pec, RNA in situ)
- hpxa (hemopexin a): (Larval:Protruding-mouth, RT-PCR) PMID:23697887; (Larval:Days 7-13, RNA in situ); 3 more
- itln3: (Larval:Day 4, RNA in situ) PMID:28982700
- dio2: (Adult, western) PMID:27580812; (Adult, RT-PCR) PMID:16631158; 3 more
- sh3bgrl3: (Larval:Day 4, RNA in situ) PMID:27233781; (Larval:Protruding-mouth, RNA in situ) PMID:27233781
- slc14a2: (Larval:Day 4, RNA in situ) PMID:19279128
- mhc2dcb (major histocompatibility complex class II DCB gene): (Adult, RT-PCR) PMID:22507197
- epha4l (eph receptor A4, like): (Adult, RT-PCR) PMID:29042681
- entpd5b: (Adult, RT-PCR) PMID:19922813
- dnmt3bb.1: (Hatching:Long-pec, RNA in situ) PMID:24509247; (Hatching:Long-pec, RNA in situ); 3 more
- agpat3: (Pharyngula:High-pec, RNA in situ); (Larval:Day 5, RNA in situ); 1 more
- slc41a1: (Adult, RT-PCR) PMID:30417250
- pcsk5a: (Adult, RT-PCR) PMID:24178295
- il23a: (Adult, RT-PCR) PMID:21324528
- acsbg2: (Juvenile:Days 45-89, RT-PCR) PMID:32325903
- gapdhs: (Adult, RT-PCR) PMID:17492136
- gig2d: (Adult, RT-PCR) PMID:23593256
- ddx18: (Pharyngula:Prim-15, RNA in situ); (Pharyngula:High-pec, RNA in situ); 2 more
- fa2h: (Hatching:Long-pec, RNA in situ); (Pharyngula:High-pec, RNA in situ)
- socs3a: (Adult, RT-PCR) PMID:18955058
- apom: (Larval:Day 4, RNA in situ) PMID:16631158; (Larval:Protruding-mouth, RNA in situ) PMID:16631158; 2 more
- adipor1b (adiponectin receptor 1b): (Larval:Day 6, RT-PCR) PMID:23469178; (Adult, RT-PCR) PMID:25923904; 3 more
- fat1a: (Adult, RT-PCR) PMID:15749076
- txnl1: (Larval:Day 5, RT-PCR) PMID:23697887; (Larval:Protruding-mouth, RT-PCR) PMID:23697887; 1 more
- ugt2b6: (Adult, RT-PCR) PMID:24728488
- ulk1b: (Adult, RT-PCR) PMID:27171500; (Adult, RT-PCR) PMID:34111526
- egfrb: (Adult, RT-PCR) PMID:35111746; (Larval:Day 4, RT-PCR) PMID:26379158
- il21: (Adult, RT-PCR) PMID:27856326
- adgrl1a (adhesion G protein-coupled receptor L1a): (Adult, RT-PCR) PMID:25715737
- akr7a3: (Hatching:Long-pec, RNA in situ); (Pharyngula:High-pec, RNA in situ)
- trpm4a: (Adult, RT-PCR) PMID:26432160
- hif1al: (Adult, RT-PCR) PMID:24613281; (Adult, RT-PCR) PMID:25759395; 2 more
- mhc1zba (major histocompatibility complex class I ZBA): (Adult, RT-PCR) PMID:24287892
- opn7a: (Adult, expression assay) PMID:26450929
- nop2: (Pharyngula:Prim-15, RNA in situ); (Pharyngula:High-pec, RNA in situ); 2 more
- gdal: (Adult, RT-PCR) PMID:16631158
- atp2b2: (Adult, RT-PCR) PMID:17915033
- sirt3: (Adult, RT-PCR) PMID:30208422
- mttp: (Pharyngula:High-pec, RNA in situ); (Larval:Days 7-13, RNA in situ) PMID:15614773; 9 more
- acsl6 (acyl-CoA synthetase long chain family member 6): (Adult, RT-PCR) PMID:24330521
- scn1ba: (Adult, RT-PCR) PMID:17623065
- paics: (Pharyngula:Prim-15, RNA in situ); (Pharyngula:Prim-25, RNA in situ); 2 more
- bcl2a: (Adult, RT-PCR) PMID:31562209
- stc2a: (Adult, RT-PCR) PMID:41573204
- zgc:153921: (Adult, RT-PCR) PMID:16631158
- tecrb (trans-2,3-enoyl-CoA reductase b): (Pharyngula:High-pec, RNA in situ); (Larval:Protruding-mouth, RNA in situ); 1 more
- vhl: (Larval:Day 4, RNA in situ) PMID:27777301; (Adult, RT-PCR) PMID:27777301
- kif3a: (Adult, RT-PCR) PMID:27470972
- spast: (Adult, RT-PCR) PMID:32315314
- hif1ab (hypoxia inducible factor 1 subunit alpha b): (Larval:Day 4, RNA in situ) PMID:25000307; (Larval:Day 5, RNA in situ) PMID:25000307; 2 more
- ass1 (argininosuccinate synthase 1): (Adult, RT-PCR) PMID:23576614
- crhr1: (Adult, RT-PCR) PMID:33503614
- npy7r: (Adult, RT-PCR) PMID:23508731
- mycb: (Adult, RT-PCR) PMID:27292639
- ccndbp1: (Hatching:Long-pec, immunohistochemistry) PMID:26107180; (Larval:Protruding-mouth, immunohistochemistry) PMID:26107180; 4 more
- slc27a2a: (Larval:Days 7-13, RT-PCR) PMID:33513687
- tcf7l2: (Adult, RT-PCR) PMID:31829936
- slc22a3: (Adult, RT-PCR) PMID:27519738
- hsd17b12b: (Adult, RT-PCR) PMID:22061621
- ugt1b7: (Adult, RT-PCR) PMID:24728488
- il6: (Adult, RT-PCR) PMID:41439955; (Adult, RT-PCR) PMID:31348603; 4 more
- slc47a1: (Adult, RT-PCR) PMID:27357367
- rplp0: (Adult, RT-PCR) PMID:25923904
- kmo: (Pharyngula:High-pec, RNA in situ); (Hatching:Long-pec, RNA in situ)
- dync1li1: (Adult, RT-PCR) PMID:16631158
- ugt2b3: (Adult, RT-PCR) PMID:24728488
- isca1: (Adult, RT-PCR) PMID:27614751
- clu: (Adult, RT-PCR) PMID:21385939
- mxc (myxovirus (influenza virus) resistance C): (Juvenile:Days 45-89, RT-PCR) PMID:32643209
- ehd1a: (Adult, RT-PCR) PMID:35149593
- nav2b: (Pharyngula:Prim-25, RNA in situ); (Pharyngula:Prim-15, RNA in situ)
- eno1a: (Adult, RT-PCR) PMID:27292639
- cyp1a: (Adult, RT-PCR) PMID:19103147; (Adult, RT-PCR) PMID:17662478; 7 more
- ocrl: (Adult, RT-PCR) PMID:22210625
- kras: (Adult, RT-PCR) PMID:18682746
- timp2a: (Adult, RT-PCR) PMID:25923904; (Juvenile:Days 45-89, RT-PCR) PMID:17997003
- ptger2a: (Adult, RT-PCR) PMID:23770421
- cd4-2.2: (Adult, RT-PCR) PMID:26083432
- sat1b: (Adult, RT-PCR) PMID:23326562
- phf20b: (Larval:Day 5, RNA in situ); (Hatching:Long-pec, RNA in situ); 1 more
- pde1a: (Adult, RT-PCR) PMID:24700876
- mcl1a: (Adult, RT-PCR) PMID:16888646
- rpl15: (Hatching:Long-pec, RNA in situ) PMID:23697888
- acsl2: (Adult, RT-PCR) PMID:24330521
- tnfa: (Larval:Days 14-20, RT-PCR) PMID:26583037; (Adult, RT-PCR) PMID:41439955; 8 more
- timp2b: (Larval:Day 5, RT-PCR) PMID:31016744; (Adult, RT-PCR) PMID:31016744
- ifit12: (Adult, RT-PCR) PMID:24950240
- calr (calreticulin): (Adult, RT-PCR) PMID:23593122
- ikzf5: (Larval:Days 7-13, RNA in situ) PMID:23499657
- nars1: (Hatching:Long-pec, RNA in situ) PMID:34872004; (Larval:Day 4, RNA in situ) PMID:34872004; 1 more
- ly97.2: (Larval:Protruding-mouth, RNA in situ) PMID:30149151
- gfer: (Larval:Days 21-29, RT-PCR) PMID:22292055; (Hatching:Long-pec, RNA in situ) PMID:22292055; 7 more
- tob1a: (Hatching:Long-pec, RNA in situ); (Pharyngula:High-pec, RNA in situ); 2 more
- ftr83: (Adult, RT-PCR) PMID:28461211
- st3gal3b: (Adult, RT-PCR) PMID:25534026
- sec13: (Larval:Day 5, immunohistochemistry) PMID:22609279; (Larval:Protruding-mouth, RNA in situ) PMID:22609279; 1 more
- pcxb: (Adult, RT-PCR) PMID:16799861; (Adult, RT-PCR) PMID:15984772
- chpt1: (Pharyngula:High-pec, RNA in situ); (Larval:Day 5, RNA in situ); 1 more
- phb2b: (Hatching:Long-pec, RNA in situ); (Pharyngula:High-pec, RNA in situ)
- mars1: (Hatching:Long-pec, RNA in situ) PMID:34872004; (Larval:Protruding-mouth, RNA in situ) PMID:34872004; 1 more
- ern2: (Larval:Days 14-20, RT-PCR) PMID:26583037
- rps17 (ribosomal protein S17): (Pharyngula:High-pec, RNA in situ); (Hatching:Long-pec, RNA in situ)
- nfkb2: (Adult, RT-PCR) PMID:33986646
- ndufb4: (Pharyngula:High-pec, RNA in situ); (Hatching:Long-pec, RNA in situ)
- vipas39: (Larval:Day 5, RNA in situ) PMID:20190753
- rpl24: (Hatching:Long-pec, RNA in situ) PMID:23697888
- gja2: (Adult, RT-PCR) PMID:18649188
- srfa: (Adult, RT-PCR) PMID:18415940
- mcl1b: (Adult, RT-PCR) PMID:16888646
- sod3a: (Adult, RT-PCR) PMID:33476796
- grhprb: (Pharyngula:High-pec, RNA in situ); (Pharyngula:Prim-15, RNA in situ); 3 more
- galnt8b.1: (Larval:Protruding-mouth, RNA in situ) PMID:25026003
- ran (RAN, member RAS oncogene family): (Pharyngula:Prim-25, RNA in situ); (Larval:Protruding-mouth, RNA in situ); 2 more
- aldh4a1: (Hatching:Long-pec, RNA in situ); (Pharyngula:High-pec, RNA in situ)
- rpl19: (Hatching:Long-pec, RNA in situ) PMID:23697888
- ndufa8: (Hatching:Long-pec, RNA in situ); (Pharyngula:High-pec, RNA in situ)
- gldc: (Larval:Day 6, RNA in situ) PMID:30385710; (Larval:Day 4, RNA in situ) PMID:30385710; 1 more
- fga: (Larval:Day 4, RNA in situ) PMID:16631158; (Larval:Day 4, RNA in situ) PMID:22116349; 8 more
- orai1a: (Adult, RT-PCR) PMID:30889933
- cnrip1a: (Larval:Day 5, RNA in situ) PMID:36553541; (Juvenile:Days 30-44, RNA in situ) PMID:36553541
- mat1a: (Pharyngula:High-pec, RNA in situ); (Pharyngula:Prim-25, RNA in situ); 4 more
- cd40lg (CD40 ligand): (Adult, RT-PCR) PMID:31562209; (Adult, western) PMID:19494299
- snx3: (Larval:Protruding-mouth, RNA in situ) PMID:22213104
- bmpr1bb (bone morphogenetic protein receptor type 1Bb): (Adult, RT-PCR) PMID:21775673
- c3a.1: (Adult, RT-PCR) PMID:24926798; (Larval:Day 5, RNA in situ); 3 more
- terf2ip (telomeric repeat binding factor 2, interacting protein): (Adult, RT-PCR) PMID:28437249
- gcgra: (Adult, RT-PCR) PMID:26446275
- itih3b.1: (Larval:Day 5, RNA in situ); (Larval:Days 7-13, RNA in situ)
- cd4-1: (Adult, RT-PCR) PMID:26083432
- nkl.4: (Adult, RT-PCR) PMID:25813149
- entpd4: (Adult, RT-PCR) PMID:19922813
- entpd3: (Adult, RT-PCR) PMID:19922813
- ugt2a5: (Adult, RT-PCR) PMID:24728488
- hsp90b1: (Larval:Days 14-20, RT-PCR) PMID:26583037
- fabp3 (fatty acid binding protein 3, muscle and heart): (Adult, RT-PCR) PMID:17480210; (Adult, RT-PCR) PMID:26052340; 2 more
- cacna1ba: (Adult, RT-PCR) PMID:17937501
- pdzk1ip1: (Adult, RT-PCR) PMID:29042681
- wnt11f2: (Larval:Protruding-mouth, RNA in situ) PMID:21215262
- soat1: (Adult, RT-PCR) PMID:27936201; (Larval:Protruding-mouth, RNA in situ) PMID:27936201
- kpnb1: (Hatching:Long-pec, RNA in situ)
- panx1b: (Adult, RT-PCR) PMID:22922822
- brf1a: (Pharyngula:High-pec, RNA in situ); (Hatching:Long-pec, RNA in situ); 2 more
- il4r.2: (Adult, RT-PCR) PMID:22547699
- entpd8: (Adult, RT-PCR) PMID:19922813
- adgre13: (Adult, RT-PCR) PMID:25715737
- pkz: (Adult, RT-PCR) PMID:18312693; (Adult, RT-PCR) PMID:15659550; 1 more
- itga5: (Pharyngula:Prim-25, RNA in situ); (Pharyngula:Prim-15, RNA in situ); 2 more
- adamts3: (Adult, RT-PCR) PMID:25879701
- mxd3 (MAX dimerization protein 3): (Adult, RT-PCR) PMID:34943942
- mir122 (microRNA 122): (Larval:Protruding-mouth, RNA in situ) PMID:15919954; (Larval:Protruding-mouth, RNA in situ) PMID:21920465
- cldn15lb: (Larval:Protruding-mouth, RNA in situ) PMID:22020048; (Pharyngula:High-pec, RNA in situ) PMID:22020048; 1 more
- rca2.2: (Adult, RT-PCR) PMID:22252228
- st6gal1: (Adult, RT-PCR) PMID:30405127
- trpm6 (transient receptor potential cation channel, subfamily M, member 6): (Adult, RT-PCR) PMID:23636770
- dhx58: (Juvenile:Days 45-89, RT-PCR) PMID:35982787
- slc8a1b (solute carrier family 8 member 1b): (Adult, RT-PCR) PMID:17915033
- lamp1b: (Adult, immunohistochemistry) PMID:34111526; (Adult, RT-PCR) PMID:34111526; 1 more
- bco2l: (Adult, RT-PCR) PMID:22205629; (Larval:Day 4, RNA in situ) PMID:22764054; 1 more
